# L-cystine transmembrane transporter activity

Organism: Nakaseomyces glabratus CBS 138
Source: Gene Ontology annotations
Aspect: molecular function
Evidence codes: IDA direct assay; IMP mutant phenotype

Enables the transfer of L-cystine from one side of a membrane to the other.

Genes annotated directly (1):
- CYN1 (amino acid permease): enables, IMP PMID:21507960; IDA PMID:21507960

Identifier: GO:0015184
Parent terms: is a sulfur amino acid transmembrane transporter activity; is a L-amino acid transmembrane transporter activity; is a modified amino acid transmembrane transporter activity
